Organism: Homo sapiens
Source: DisGeNET, all sources
Class: Laboratory Procedure

Score 0.1 to 0.3 (100):
- ACVR1B (activin A receptor type 1B)
- CA11 (carbonic anhydrase 11 (inactive))
- CDK6 (cyclin dependent kinase 6)
- ACKR2 (atypical chemokine receptor 2)
- CNN2 (calponin 2)
- CSF3 (colony stimulating factor 3)
- CSF3R (colony stimulating factor 3 receptor)
- DNMT1 (DNA methyltransferase 1)
- ETS1 (ETS proto-oncogene 1, transcription factor)
- FLT3 (fms related receptor tyrosine kinase 3)
- ACKR1 (atypical chemokine receptor 1 (Duffy blood group))
- GC (GC vitamin D binding protein)
- GCKR (glucokinase regulator)
- HLA-A (major histocompatibility complex, class I, A)
- HLA-B (major histocompatibility complex, class I, B)
- HNF4A (hepatocyte nuclear factor 4 alpha)
- IRF8 (interferon regulatory factor 8)
- CXCR2 (C-X-C motif chemokine receptor 2)
- LEPR (leptin receptor)
- FADS1 (fatty acid desaturase 1)
- MPO (myeloperoxidase)
- NPC1 (NPC intracellular cholesterol transporter 1)
- PLAUR (plasminogen activator, urokinase receptor)
- MAPK4 (mitogen-activated protein kinase 4)
- RAD51B (RAD51 paralog B)
- RASA2 (RAS p21 protein activator 2)
- ATXN1 (ataxin 1)
- ATXN2 (ataxin 2)
- SLC22A4 (solute carrier family 22 member 4)
- ZBTB16 (zinc finger and BTB domain containing 16)
- GFI1B (growth factor independent 1B transcriptional repressor)
- TNFRSF10C (TNF receptor superfamily member 10c)
- USP8 (ubiquitin specific peptidase 8)
- S1PR2 (sphingosine-1-phosphate receptor 2)
- FADS2 (fatty acid desaturase 2)
- PIGL (phosphatidylinositol glycan anchor biosynthesis class L)
- CREB5 (cAMP responsive element binding protein 5)
- MAML1 (mastermind like transcriptional coactivator 1)
- SH2B3 (SH2B adaptor protein 3)
- TRAP1 (TNF receptor associated protein 1)
- PCGF3 (polycomb group ring finger 3)
- IFITM2 (interferon induced transmembrane protein 2)
- SLC12A7 (solute carrier family 12 member 7)
- HBS1L (HBS1 like translational GTPase)
- RBPMS (RNA binding protein, mRNA processing factor)
- TBC1D8 (TBC1 domain family member 8)
- CHSY1 (chondroitin sulfate synthase 1)
- MAST2 (microtubule associated serine/threonine kinase 2)
- BCL2L13 (BCL2 like 13)
- PNKD (PNKD metallo-beta-lactamase domain containing)
- PTPN22 (protein tyrosine phosphatase non-receptor type 22)
- SLC25A24 (solute carrier family 25 member 24)
- EHD4 (EH domain containing 4)
- AZIN1 (antizyme inhibitor 1)
- AHI1 (Abelson helper integration site 1)
- RCBTB1 (RCC1 and BTB domain containing protein 1)
- CHD7 (chromodomain helicase DNA binding protein 7)
- PRTFDC1 (phosphoribosyl transferase domain containing 1)
- COQ8A (coenzyme Q8A)
- ZMIZ1 (zinc finger MIZ-type containing 1)
- SPC25 (SPC25 component of NDC80 kinetochore complex)
- ARHGAP23 (Rho GTPase activating protein 23)
- MARK4 (microtubule affinity regulating kinase 4)
- THADA (THADA armadillo repeat containing)
- MYO1G (myosin IG)
- TNS3 (tensin 3)
- MARCHF7 (membrane associated ring-CH-type finger 7)
- SCD5 (stearoyl-CoA desaturase 5)
- NDFIP1 (Nedd4 family interacting protein 1)
- VMP1 (vacuole membrane protein 1)
- DOCK8 (dedicator of cytokinesis 8)
- NAA38 (N-alpha-acetyltransferase 38, NatC auxiliary subunit)
- EXOC3L2 (exocyst complex component 3 like 2)
- TADA2B (transcriptional adaptor 2B)
- GLCCI1 (glucocorticoid induced 1)
- NLRP3 (NLR family pyrin domain containing 3)
- NOSTRIN (nitric oxide synthase trafficking)
- JAML (junction adhesion molecule like)
- NOXRED1 (NADP dependent oxidoreductase domain containing 1)
- CCDC26 (CCDC26 long non-coding RNA)
- CD300LF (CD300 molecule like family member f)
- ARK2N (arkadia (RNF111) N-terminal like PKA signaling regulator 2N)
- C11orf65 (chromosome 11 open reading frame 65)
- CCDC125 (coiled-coil domain containing 125)
- JMJD1C (jumonji domain containing 1C)
- CCDC162P (coiled-coil domain containing 162, pseudogene)
- HECTD4 (HECT domain E3 ubiquitin protein ligase 4)
- KIF9-AS1 (KIF9 antisense RNA 1)
- RAB37 (RAB37, member RAS oncogene family)
- USP50 (ubiquitin specific peptidase 50)
- EML6 (EMAP like 6)
- CASC15 (cancer susceptibility 15)
- MIR3936HG (MIR3936 host gene)
- FUT2BP (fucosyltransferase 2B, pseudogene)
- JAZF1-AS1 (JAZF1 antisense RNA 1)
- MIR29B2CHG (MIR29B2 and MIR29C host gene)
- CADM3-AS1 (CADM3 antisense RNA 1)
- KRABD1 (KRAB domain containing 1)
- LINC01478 (long independently transcribed non-coding RNA 1478)
- LINC02652 (long independently transcribed non-coding RNA 2652)

Disease: Granulocyte count
UMLS: C0857490
